Organism: Homo sapiens
Source: Enrichr library Tissue Protein Expression from ProteomicsDB
Set type: proteins with high abundance in a cell line or tissue by mass spectrometry
Resource: https://www.proteomicsdb.org/

Genes (301):
ABCA11P, ACOX2, ACTA2, ACTG2, ACVRL1, ADAMTS18, ADCY7, ADRA1D, ALMS1, ANAPC10, ANKRD13B, ANKRD18B, ARC, ARHGEF26, ARMC8, ASB10, ASB5, ASMT, ATP5MGL, ATP6V1G2, B3GNT7, BBX, BLTP3A, BOP1, BPIFC,
BUB1B, C17orf58, C2orf15, CABP5, CCDC171, CCDC62, CCDC71, CCL15, CCL21, CCL24, CCNYL1, CD200R1, CD28, CDK11B, CDX2, CEACAM7, CELA3B, CERK, CHP2, CHRM2, CIMIP5, CLEC2A, CLVS2, CNOT8, CPA1,
CSGALNACT1, CT45A5, CTNND2, CXCL3, DACT1, DBX2, DCDC1, DDX28, DDX55, DDX56, DEFA3, DEFA6, DEGS2, DEPDC1B, DPF1, DTX2, DUXA, EBF1, EDNRB, EFCAB5, EIF1B, ELL, EPC1, ERVFRD-1, ERVW-1,
ESYT3, FAM110B, FAXC, FBXO34, FCMR, FGF23, FGF7P3, FHOD3, FLACC1, FOXP3, FRMD1, FSD2, GABARAP, GCM2, GDF5, GLI1, GLT1D1, GNL3, GNL3L, GPR50, GREB1, GTF2B, GTF3C6, H2BC26, HCN4,
HERC6, HHIPL1, HIPK1, HMBOX1, HMGA2, HNF4A, HS3ST2, HSD17B1, HTRA3, IDI2, IFNGR1, IL13RA2, INCA1, IPMK, ISM2, KATNAL1, KCTD20, KIFC2, KISS1, KLF5, KMT5C, LAMP3, LCT, LDOC1, LEFTY1,
LINC03041, LMBRD1, LRRC4C, LRRC72, LTC4S, MAB21L2, MAEA, MAK16, MAMLD1, MEAF6, MECOM, MEF2B, MEP1A, MEX3B, MFAP3L, MFSD2A, MIS18BP1, MMP12, MMP19, MPHOSPH9, MRPL16, MRPL2, MRPL3, MRPL32, MRPL42,
MRPL54, MRPS14, MRPS30, MRPS5, MSX2, MTTP, MUSTN1, MYCT1, MYO3A, MYT1, NAT16, NEK10, NFE2L3, NGDN, NOL12, NOP53, NOTUM, NOVA2, NPHP3, NTF3, NTF4, NTMT2, ODC1, OPN1SW, OR13H1,
P2RY11, PANK1, PARP15, PCDH11X, PCDHB12, PCDHGA1, PCDHGB6, PHF12, PIP4P2, PIWIL3, PLA2G1B, PLAAT5, PLCXD2, PNPLA7, POTEKP, PPP1R3A, PPP2R2C, PRAMEF4, PRDM16, PRKCE, PRKG2, PRKN, PRRT4, PSG1, PSG11,
PSG2, PSG3, PSG4, PSG6, PTGER2, QTMAN, RBPMS2, RCBTB2, RCL1, RCVRN, REP15, RGS1, RGS9, RIOK2, RMP64, RPL7L1, RRP7A, RSL24D1, RTL5, S100PBP, SALL2, SATB2, SCAPER, SCARF1, SCN10A,
SCN3B, SCUBE3, SDIM1, SELE, SENP5, SGSM1, SHE, SHF, SIGLEC6, SLC16A10, SLC1A3, SLC25A25, SLC25A39, SLC30A2, SLC35F5, SLC45A1, SLC67A2, SLX9, SMOC2, SNAPC5, SNTG2, SNX29P2, SOWAHA, SP110, SPINK4,
SPNS2, SPO11, SPOUT1, STRA6, STUM, SULT1C4, SYCN, TCF7L1, TCHHL1, TEX28, TMEM115, TMEM121, TMEM141, TMEM200C, TMEM88, TNFRSF13B, TNFRSF1B, TNFRSF6B, TNNI3K, TOR4A, TRAF5, TRAK1, TUBB8, UBA52, UGT2A3,
UGT2B17, VEGFD, VSX2, VWA5B2, WDR49, WNT16, WNT7A, XKR9, XPC, ZBTB7C, ZC2HC1B, ZDHHC13, ZDHHC19, ZDHHC2, ZMAT1, ZNF214, ZNF229, ZNF256, ZNF275, ZNF280A, ZNF285CP, ZNF366, ZNF721, ZNF729, ZNF75CP,
ZRSR2P1

Set: renal cell carcinoma cell
